Organism: Homo sapiens
Source: TFLink, small- and large-scale evidence (part 5 of 5)

Targets, continued:
TMX1, GRPEL2, PSENEN, KIR3DL3, MBNL1, HNRNPUL2, CYC1, RRN3, NUDCD3, BDKRB2, KRTAP3-3, SOX5, CWC15, BRCA2, CNOT4, GUCY1B1, DNAJC22, HAPLN3, NAT16, GUCY2C, MSLN, MAGEA12, ZNF418, MRPS24, GDI2,
EFTUD2, ADAMTSL2, DCN, IGHV3-53, MAGEF1, TNNI2, REEP4, TUSC2, OR5B17, PTPRN2, RPS3, BRK1, STEAP2, SPATS1, MMRN2, ESR1, MDH1, CNTN4, MRTFB, HSPA8, RBM25, NKPD1, TMEM207, GJA1, NIT2,
KRR1, MCF2, THEM5, SLC25A27, RNF14, IL36R, TK1, SKI, ACE, TRIM35, PTRH1, WASF1, KDM4F, ZNF561, HOOK3, APLNR, SRSF11, RNF122, ACY1, IFRD2, CDKN2A, WDR89, GCNT2, CATSPERT, ADAR,
FGF11, MIER3, NUTF2, ZNF451, AP5M1, KLRC2, ZNF101, PIGG, LRRC10B, DYNC1LI2, DUSP2, CLRN1, CYP11A1, WNT1, AGT, SNRNP25, FOXJ3, PPP1R8, PDE4DIP, CYB5R5, RRBP1, CDCA2, EXOC6, SACK1C, EGFR,
SS18L1, NT5E, NR0B1, PAK4, KPNA3, H3-4, KANSL3, TIMM50, PLD3, NDUFV3, MCPH1, PIP4K2C, S100A10, LASP1NB, PPP1R12A, SAMD4A, PSG1, GNPDA1, IGF2, GPHRB, STX8, NUB1, RBMXL3, UBA5, KCNJ10,
OR6N1, TIAL1, CCT6B, KRT1, ADCY10, MIP, PLA2G12A, KCNE3, B4GAT1, HSPA6, ORMDL2, CENPO, SPATS2L, CTNS, MZT1, CTBS, ZNF805, SLC10A5, TPSG1, OR4K13, ME3, MGP, OTULIN, MRPL12, JOSD1,
OR2A25, ZNF629, CARINH, CTCF, FNDC4, SIGLEC7, MORN5, PRKAG3, TMEM59, MS4A6E, GPT, APP, ZNF384, PCDHGC4, KIF25, CFAP44, ST6GALNAC5, GRIN2A, CIMIP6, DEFB1, AMH, SLC38A2, IL12RB2, MAPK1IP1L, TXNL4A,
NXPE2, SAP30BP, TMEM198, PHACTR3, STXBP5, TXNDC8, BCR, IL1B, UQCRC2, CHSY1, TSPYL4, TMEM184C, RIMKLB, NCBP1, KDELR1, FEZ1, MLH3, SRGAP2C, PSG5, SERPINB11, SRFBP1, DESI2, MGME1, ZNF493, TESMIN,
FBXO36, ULK2, APBB2, S100A2, PLOD2, IMPDH2, OR10AD1, RPA3, BPNT2, DNAH7, GLO1, PALLD, TRIB3, VAMP8, IGHV3-11, SIVA1, CLEC6A, MRPS14, COA4, WBP2, RS1, PACRG, SLC26A11, YLPM1, STAT5B,
CYSTM1, MUSTN1, CCDC194, PLOD3, ITGB7, CYB5R4, UBE2H, BAK1, WDR44, ZFP36L2, IGSF9B, TOM1, OGFOD2, CES5A, HAPSTR1, EIF4E1B, TAS2R16, IL18RAP, SMIM10L2B, KLK10, COL6A3, ZNF581, SMAGP, SEPTIN1, COL4A4,
OTOP2, H1-0, CLDN3, FKTN, LSM11, KCNH2, SPSB3, CD70, TPK1, CIB1, STIP1, ELAC2, NSMF, PAK3, PAQR3, OR51B6, CCDC185, OR5H14, DNAI7, ENC1, RNF212, CCN3, CCDC89, LSG1, CFB,
COBL, MMP11, SCG3, PMFBP1, SPINT4, PDS5A, BSPRY, WFDC10B, COA5, PLCH2, CABYR, GPC5, CNTNAP3, LIN7B, PALM, PDZK1IP1, EBAG9, RSPH1, GNAI3, UCP3, GALNT16, ZNF385D, RYR3, SP2, ROBO3,
OR2L5, EIF2A, NLRC5, UGT1A7, MASP2, NT5DC1, TDO2, PRKCH, EDC3, MPZ, PLCL2, FTCD, NTN1, PRR14, TMEM41A, KIF5C, SQSTM1, CSE1L, WDR5, ZZEF1, OPCML, TAS2R40, PPP1R9B, SH3RF2, RARA,
OTUD1, ZFP36, HUNK, FHIP1B, NR2E3, TXLNA, H2AC21, DNAAF10, TAGLN2, NELFA, RPS28, ARRDC1, ROS1, MCM4, CRACR2B, IFIH1, ZNF23, SAR1B, CTXND1, ZNF234, KLHL11, MRE11, TMEM138, ATPAF1, YEATS4,
PDCL3, CTSL, CD14, TOMM70, ASTL, NUDT18, NLRP1, FAM227B, AKR1D1, KRTAP5-9, H1-6, ABITRAM, SHB, CCN2, ALG1L2, GSTA5, CIMAP1B, REM2, NECAB1, COXFA4, PRNP, C6orf89, MCU, BOLA1, KIAA1671,
CPOX, JAG1, MAOB, NUBP2, CDC50B, PRKCI, MRM1, SOHLH1, CEP126, PDXK, CDK3, PNLIPRP3, TRAJ23, AJAP1, FADS6, NUDT3, AKIRIN2, CCDC50, ZNF512, PROM2, SLC19A3, GLYATL1, NELL2, OR5H6, NOXA1,
ZBED6, PNMA2, ZNF827, PLAGL1, ZSCAN12, ARCN1, PKN2, ZC3H15, RFX6, PPP1R3B, ZNF322, PHF11, RAB3IL1, MAD2L1, SULT1A1, MOXD1, VPS54, TCOF1, GLT8D1, TMED9, ASB7, TLN1, BCL2L15, LRRC40, IGDCC3,
ADD2, SOCS6, TAS2R39, DLG1, COA6, KLRG2, ZNF100, ARMCX6, SYNGR2, TRPM3, ZNF253, PDIK1L, L1CAM, OR5H15, CPNE6, PRSS16, LARP4, ATP6V1E2, OR5B2, ALG8, MPV17L2, DLX3, CA13, BABAM2, MICOS10-NBL1,
C6orf62, IVNS1ABP, CABIN1, ZNF557, SLC43A1, STX1A, ZNF426, NR0B2, MACROD2, BRMS1L, RNF212B, FMR1NB, RPL34, ZNF394, GKN2, NOTCH4, GRM3, PGAP4, RO60, GTF3C5, PROK2, SNN, ZNF410, FOXJ2, SALL4,
COMMD10, TGFB1I1, C16orf89, RPS6KA1, LBP, ZBTB26, OCC1, FBXO10, FAM169BP, DHX40, TUBG1, ZNF202, HSPB6, USP17L23, VRK2, ZNF284, SHBG, GCSAM, AOC3, SPATA24, NT5M, TMEM219, TRIM54, C1orf226, ZNF431,
SLFN12L, IGLV1-51, CLPB, NPBWR2, CNP, PCDHB10, DHX15, CXCL9, GLYCTK, CCDC178, BRI3BP, IL6R, GOT2, FERD3L, HAVCR1, CCDC154, KMT2B, TMEM135, SEC14L2, TULP3, RTP2, ACSS3, SARDH, FOSB, NDUFS2,
IRF8, ARHGEF19, AMY2B, SLC39A1, FGFR4, RPRD2, CHRNA10, EDN2, PRORP, DDI1, FCF1, RPL8, WIF1, BRINP3, APCDD1L, SERPIND1, RAPGEF6, OMD, GPATCH11, PRRT2, OR51H1, POT1, LY75, SLC5A10, CLC,
PPFIBP1, GGPS1, TAF11, HIGD2A, SSBP2, GPSM3, GNGT1, GPX6, AGPAT2, CYTH2, IGKV4-1, GATA6, HAUS3, MAPK1, CRK, MOGAT3, LUM, SPHK1, DSE, TYK2, GTF2E2, DNAJC27, GLOD4, PPP1R3D, SPPL2A,
NMT1, MYO1C, ARHGAP33, RNF183, ARAP3, MYT1, NABP2, PACC1, DNAJA2, ETV3, MT-ATP6, RGP1, KRTAP10-11, HOPX, NBPF3, FNDC3A, ATP8B3, CYLC2, PIGP, LRRCC1, SLC10A7, MAPDA, RGMB, PTPRB, USP48,
HLA-DPA1, MYL11, ZNF682, CD1E, SLC17A7, RNF24, SH3BP1, NEIL1, CLN6, IL17B, LTBR, OR13J1, AOAH, METTL16, GPR160, TM2D1, MAG, PCDHGB3, ERCC6L2, FBXL12, RGL4, BOK, PAQR8, AIMP2, PRAP1,
OR14I1, RCL1, NOBOX, TMIGD1, PPP1R2C, TEX47, MYO7B, MPZL3, PHF1, FANCG, FRMD3, CERT1, SAMD10, FCN1, INTS14, FKBP1B, SPATA33, OAS3, LGI4, ACSM2A, VKORC1L1, APOBEC2, SEC16B, FBLN7, SLC41A3,
SLC30A7, ABHD5, AMD1, DR1, RASL10A, TENT5C, WSCD2, CLRN2, ZNF318, SOD1, SF3B3, NTS, BTN3A2, EPHB6, ARFIP1, TNFRSF1A, DYNLT4, LCE2A, SLC37A3, PLCD4, HRCT1, AGPAT1, ZNF596, ELP2, SMC3,
FRMD4B, PARP4, SEZ6, PGBD3, LSM14A, C1orf21, PLGRKT, CLTA, EPHX3, SNX8, NR1I2, GBP7, CLEC17A, ZC3H6, HP, GNG7, AXIN1, VPS4A, GRAMD1C, EIF2B2, GINS2, SCN3A, TRAV26-2, BAG2, ERBB4,
ILF3, POU3F2, RPL30, KIF7, WNT16, SULT1C2, HACL1, PI3, FAM43A, SPSB2, CAVIN3, KRIT1, PCDHGC5, MAF, OOEP, PLEKHF1, CYP2F1, LUZP6, PEX7, MAP3K4, ANAPC11, BBS5, AGO4, RIMS1, SH3KBP1,
NOL8, VPS45, CARNMT1, APOA2, LYVE1, MCL1, SYT12, VASN, PIWIL4, TMPRSS4, POU2F1, SARS2, ABR, PARP8, ACVR1, PCDHGB4, ACAP3, NAA20, COQ8B, LRRC37B, TMEM62, RIPK1, EHD1, ABCA8, AFDN,
ZNF526, MGA, BTN2A2, P2RX4, UQCR11, EPHA5, FAN1, PAX3, CD180, C2orf92, KRT27, TM4SF5, ARHGEF11, C3AR1, INO80B, MAPKAPK3, TCHH, USP43, FAM133A, SLFN11, INTS12, GJA5, SCFD2, FAM120AOS, PRICKLE1,
MMEL1, RFX4, ERG, POFUT3, RNF44, INPP5J, ACYP1, OOSP3, TLK1, MAT2A, ALMS1, RAB43, PPME1, ZYX, SLC25A14, TRBJ2-1, CDKL4, SCN9A, MYO5C, ABCB1, CAT, HEMK1, TENM3, PLIN5, UPP1,
HOXC10, MMP15, TMEM235, INO80C, ANGPTL4, CYTH1, ADGRE5, CALR3, PRMT2IP, MOCS2, ARHGDIG, KCTD4, BBOF1, SERINC2, WDR83OS, SIDT1, ARFIP2, LEFTY1, TCL1B, PAX2, GALR2, MAB21L4, STK10, AK4, STARD4,
FMO4, RPGRIP1L, PROKR1, ZMYND11, TDRD9, HUS1, PAQR5, KLC2, RASAL1, PCDHA5, SPATA31E1, PRSS12, LYPD1, LILRA5, OLFML3, OR6B1, MCM8, CRYGC, BTG4, FCGR3A, API5, BTBD16, SMIM31, DDA1, SLC25A29,
KCNK5, LINC02898, TUBA4B, PKIB, NUDT15, RPS6KA5, PITHD1, TEX14, HS6ST2, WDR76, SMAD7, MRPL3, STMN2, WDR48, CFAP119, DOK4, CDO1, RACK1, MRPL1, KATNIP, LMNA, SAMHD1, TBC1D8, FIZ1, IQCM,
CTNND1, ZNF705EP, PPA1, CDHR4, EAF1, ANXA9, TRAM1, RP2, MIOS, DRC11, ACAA2, ALKAL2, KRTAP20-4, RP1, ZNF32, STK25, KIAA0586, KRTAP10-4, SAFB, RRAD, IL10RA, TUBB8, ZNF239, GNA12, TM2D2,
NUP210L, CASP3, IGIP, KIF9, STMN1, SLC25A25, NRIP1, TCHHL1, RFX5, DYDC1, NGLY1, CRB1, RUNX1, ZNF788P, YWHAQ, CDK13, MPP3, PPP2R2B, AKAP10, DDB1, ZNF396, CCN5, PLAC8L1, SLC15A4, LAS1L,
CYP17A1, SLIRP, SPTAN1, PEX2, TMEM17, B2M, TMEM9, MRPL37, MEP1B, PLCXD2, CHAC1, PFKL, DPY19L1, HP1BP3, NPAS3, IFT74, CKAP2L, EHMT1, DNAJC5, SRRM1, PCDHGA2, HCAR2, BET1L, AQP9, VTN,
KRTAP3-1, DAO, EPN1, MOCOS, ZNF548, CEBPZ, SPI1, ASNSD1, ZNF169, CDK1, LARP4B, TRIOBP, TBX4, U2AF2, TAMM41, PPP4R1, NUP205, CATSPER1, CORO7, CDC42EP1, ZNF479, ZSCAN25, RAB32, ZKSCAN2, NPC2,
ATP6V0D2, CRYBG2, SPOP, DPH6, RABGAP1L, SFT2D1, CEP41, ACOXL, NT5C3A, TM7SF2, COL10A1, SRA1, XPNPEP1, ACTRT1, CCDC197, APLF, LAMP5, NID1, IGHV3-74, ITGAV, CTSD, FAM162A, SLC12A8, SLC9A6, ACSM3,
SLC26A4, HECA, UBAC2, TPTE, C2orf78, CYB5A, DOCK11, ILKAP, COMTD1, INPP5E, SSR1, RPS27, CDON, ANAPC10, LYRM7, ZDHHC3, IDUA, PAEP, PHLDB3, BHLHE40, APOLD1, GABRB3, KATNBL1, ANKRD20A4P, DHX38,
CCL26, RNF20, BCL2L2, PCDHB11, RBBP8, C1QL4, LAT, TTC14, RINL, RGS4, ZMYND12, SRP54, METTL3, RANBP6, SLC36A4, SNRPF, FLNC, CDKN1C, PAPSS2, EIF4B, PHC3, AWAT2, TRIM27, PTPRZ1, LSM12,
PON1, HERC6, RHBDL3, XKR9, CD82, MPC2, SCAPER, PLK2, ARL5C, SMAD3, TRAJ61, PLA2G4A, TMEM126B, VRTN, GBP1, COPS9, PPP1R15B, DSG2, ITGB3, TRIM38, IGF2BP3, H2AZ1, UNC5CL, SREBF2, CD59,
EXOSC5, LACTB2, DCBLD2, BSG, ITGB8, LATS1, DYRK1B, RMP64, COIL, KCNJ6, LSM1, ZNF774, UBE2D4, ZSCAN30, GGT1, DMXL2, BICDL2, RCN3, SLC45A2, HOXA6, CPT1C, TAF12, GRAMD4, UNCX, SLC25A5,
COX11, CSK, PNP, TNK2, SFTPA1, TANC2, TDH, RNF7, LOC100505841, TP53, NAT10, ZMYM5, FYB2, ENAM, SYTL4, ITFG2, TOR1AIP2, KCNIP1, NHS, MPHOSPH10, GPM6A, SH3TC1, E2F7, TRAV10, SPATA17,
MAP3K21, PRDM1, PSKH2, GRIK5, HYAL3, LOC102723971, PARP11, OR10H2, CTC1, PLEKHB2, HTR3A, SURF1, HEY1, TLCD5, GPAT3, ERAL1, LAMTOR4, MYO1E, SLC2A6, DHX30, IGLV3-19, PPP6R2, PSMA7, ZNF227, TRIL,
AKR7A3, KCNA5, MYG1, LXN, OFCC1, ABCD1, IFNLR1, SAAL1, STEAP3, GRM4, HEPACAM, ENOX1, RTN4, ELP6, LRRIQ3, PRR13, RHOBTB3, MAGT1, ANKRD13C, CACNA2D4, HPS1, IRAG2, KCNH7, BRAP, PRSS27,
MIOX, IRX6, KLF1, E2F4, GPHRA, CHCHD7, COX7A2, KCNE2, E2F8, ZNF517, NOL4L, MATCAP2, DMTF1, TIMP4, TMEM35B, WASHC4, MAP9, SGCG, PAPSS1, TRIM59, RAB11FIP3, C17orf107, SPRR2A, TIGD1, UBTD2,
ORC5, EFHD2, FEZF2, HBD, MAN1B1, KRT5, STK32A, TRAPPC6B, SASH3, GPR153, SNRK, MARCHF7, HADHB, ANKRD44, CPHXL, USP30, PMAIP1, NCR1, CASR, PYCARD, ZNF22, SMCR8, CALM1, GPC3, ESPNL,
CHLSN, EVA1C, PENK, TNKS2, PDIA3, MAP3K5, CYP4A11, EFR3A, H2BC11, ATP13A5, TAGLN3, USP14, CREG1, CCKAR, VDR, ALKBH2, GON4L, C8orf82, CABP1, SFTPD, DGLUCY, ZNF226, DPAGT1, LYL1, FGF18,
SET, THAP11, SNX18, TNFAIP1, ANKRD55, TBX15, ATP1B1, PHETA2, RHEBL1, FBXL19, METTL17, ALKBH4, FAABTP, CRISPLD2, ZNF174, PDSS1, RXYLT1, SIGMAR1, TAFAZZIN, UGDH, OR52J3, NAT14, OR1L3, LSM5, ATP6AP1,
SPTLC1, GBE1, COP1, SLC2A13, KIF21A, CCDC181, CDC42EP4, TRMT2B, CEPT1, TRPT1, ZXDB, AMDHD1, TMED6, ZRANB3, CAPS2, PRIM1, C18orf21, CLP1, CNTRL, DDX51, CCDC86, H3C1, ITGA3, MAL2, HNRNPM,
FAM13B, CCNO, CLDN10, TRBJ1-6, FER, SCN4A, TUBAL3, FOLR1, LINC02693, VRK1, STRADA, ACBD5, MUC1, KRT79, HOXC13, PNPLA8, RNASEH2A, RBAK, PTGR2, PODNL1, HTR2A, COG6, PPP1R13B, VSIG1, PCYT2,
SQOR, TRIM65, HOXB6, ARL9, COCH, FAM135A, CIAO2A, GRIN3A, RRM2B, EBF1, PDGFA, CCRL2, C12orf57, GCG, F11, MRGPRX2, RELT, TMEM79, TMEM33, GPATCH8, SUCLA2, CD46, OAZ1, OR4D1, WDR26,
IDS, PYGB, CHMP3, SLC4A3, FCGR1A, CCDC140, APOM, PITPNM1, TNPO1, TEX264, LAYN, ETV4, EDA2R, UTP14A, SMIM28, MFGE8, ERICH5, HSD3B1, CCR6, AMIGO2, ZNF84, HMGB4, KCND2, QRFP, MMP16,
TTI2, PDCD11, RPS9, HBQ1, GABRA2, ALDH1A1, ZNF621, DNASE1L1, DPH2, SNX7, SLC35E4, GPC1, ADO, LIMA1, METTL21A, OR2L3, MICAL3, TBPL2, SMKR1, DENND5A, FBXL14, DLG2, YJU2, TMEM210, LRRC49,
LNP1, PADI6, IL15RA, ZDHHC6, MYOCOS, MAML3, ADAM12, QKI, NCOA2, NACA, PTPN21, SSU72, MPZL2, GNPTAB, ZSCAN4, DYRK1A, OR8D1, SPATA46, RABGEF1, C3orf70, OR4K5, GPR62, OR10S1, CHDH, ZNF107,
PEX5L, MED14, ARHGAP15, CFAP53, DNAJC30, SYNCRIP, POLE4, EML4, ARHGAP20, AGPS, ALKBH3, C2orf42, MPEG1, ENOPH1, APBA2, SHC3, TFB2M, SLCO2A1, BRIP1, PUS1, ZNF700, TXN, SLC39A8, WDFY3, FKSG49,
UQCR10, CCNJ, POM121, CIP2A, ERI1, SLC12A6, RBM8A, BAIAP3, ABAT, IGFBP5, AP1M1, VWA3A, RAPGEF1, ZBTB5, KCNC4, LIPM, ADAM15, IGSF1, TTC34, GRWD1, BLTP1, CCDC66, LURAP1, MYBL1, CSH1,
TEKTIP1, LMF2, RCE1, CHD1L, PPIL2, MKX, NCCRP1, CSNK2B, CAST, ARRDC4, OR13C5, NKAIN4, SOBP, KLHL4, SPC24, H2AC14, SEMA4G, CLEC4C, COLEC10, FBXW8, BHLHE41, CHAT, FMC1, DNASE1, CCDC179,
GLMN, REG3G, REST, CCNE1, PLEKHA8, ADAMTSL1, ARHGEF7, PFKFB1, TMEM243, CACNA1C, MYO1A, NT5C1A, SLIT3, TSG101, CNPPD1, IL5, PTGER2, PCDH11Y, PLSCR3, NPEPPS, GMEB2, IDH3A, CDK2AP2, KLF10, PCP4,
EFCAB7, RETSAT, LIN52, STAG3, GK5, SLC35F6, ACTR5, KBTBD12, FANCI, PCLAF, SAMD12, TSHZ2, L3HYPDH, ZNF530, PKNOX1, UBE2W, OR10H1, RNF121, VPS35L, B3GNT5, CMKLR1, ABLIM2, SALL3, IGHV3-35, BCAS4,
SOWAHD, METTL2B, VILL, CEP97, RNF4, B4GALNT4, CNN3, PIERCE1, NPM2, PAFAH1B3, SNX4, MSMO1, CEP89, CD99, ZNF696, C2orf72, ZKSCAN7, OR56B1, HOXA1, ZNF121, BLOC1S5-TXNDC5, ELK1, DNAJB2, MYEF2, TBC1D19,
TPP1, KLF7, ECD, RFX3, GATA1, BNC1, SYCE2, PEMT, DLGAP2, PLEKHA6, CAMKK1, RAB11FIP4, C5orf46, H2BC3, IGLV11-55, OBSL1, TWF1, MRI1, DEFA4, RPL35A, ZNF189, NHEJ1, CEACAM16, RAI1, AFMID,
SLCO1B1, CHRNA3, RBM7, MRGPRX3, PRUNE1, ASB6, SGSM1, SMG6, SELENOK, REG4, PEDS1, TRIM52, RGCC, PPP1R35, LRRC56, ARL11, TMBIM6, TMCO1, PFN4, EFEMP2, GOLPH3, NCAPH2, IGLV3-21, DTX3, ABCB10,
LRRC58, TBC1D24, RTF1, POLR3D, C4orf50, ATR, WDR43, SELENOI, ADGRG7, NIT1, STKLD1, BTC, CFAP96, PHPT1, NICN1, EIF3M, ZNF571, POLDIP2, SNRPD2, HECTD1, IER5, UBE2Z, RNASE1, LGR4, PHLDB2,
MUC4, VWCE, CLCA4, SLC39A12, PCDH18, ARL14EP, ZNF583, FBLN2, RNF181, HSPD1, MSI1, ATP2A2, KIF13A, KHDRBS1, IMMP2L, LPCAT3, CST7, BNIP3L, CHFR, MAEA, KLF2, BBIP1, STAG1, CDRT4, WDR5B,
CLIC5, PET100, NDUFA8, CEMP1, TRIM58, USF3, NSMAF, JOSD2, NBPF19, GTF2B, KLHL32, ZC3H7B, SCNN1A, RLN3, ZNF613, C2, POMGNT1, EIF2S2, GBX2, LY6E, GPR183, MEIS3, TUBD1, FUOM, TMEM38A,
ANTXR2, FAM180A, FXN, CACHD1, ZNF321P, FCRL4, FZR1, DHRS2, SELENOW, SKOR1, FOXP1, CORO1A, RBM3, GATC, FAM131A, IL17RA, ARHGAP10, IMPA1, SLC25A19, FSIP1, CATSPERZ, TMED7, MAP1LC3B2, GABARAPL2, OSBPL7,
NECAP1, SNX22, NDUFB7, ADARB2, AIFM1, CCDC15, COG3, NFKB1, EVI2A, NAP1L3, CD19, YTHDF3, SEMA6D, RUVBL2, BBS4, ZNF490, DCP2, RPL26, ZNF26, EIF2AK2, ZNF45, RAB11B, MBTPS1, PRR29, RDH8,
LTAP1, CYRIB, ZNF683, EPB41, TARS1, SEMA3A, ELK3, BRF2, RHOT1, CMPK2, RIN1, ACP3, CLDN12, BORA, PDXDC1, CFAP97D1, WRAP53, OCRL, H3-3A, NEDD4L, SRP72, UBC, ITGA11, FUBP1, RHBDD3,
HS6ST3, IFITM10, MCUB, TARDBP, OCIAD1, DNAJB6, EIF2AK4, NTNG1, CEP135, TNFSF8, IKZF2, P2RY8, GPKOW, VXN, PAGE2B, TTYH3, TRAPPC6A, TMEM185B, DOK2, ERCC4, MAP3K13, STOML1, SH3TC2, CBLL2, CDK12,
DUSP15, DYNC2I2, ACTN3, WDR54, GPRC5B, INPP5D, RGS22, ENY2, MASP1, SSBP1, RPS6KB2, AP2A2, PCDHB1, CAMK2G, TLE2, CASS4, ARMC10, MAP2K3, TADA2B, DHX36, G2E3, ARSA, CKAP5, ACOT12, TSPAN4,
HOXD9, MIS18BP1, TEPSIN, GAP43, PRADC1, C19orf12, RPS6KA3, HIVEP1, NPY1R, TRIM31, EXOC4, IMPA2, GNAL, TTC12, CYP2W1, AAMDC, NRXN2, CPXM1, MOB1A, CTXN1, RAD17, ZNF714, PPP2R3B, C4BPA, FOXJ1,
TRADD, OR10W1, ZNF148, GLIPR1L1, ZNF672, ZBTB34, HEBP1, GJA3, FBXW9, PEDS1-UBE2V1, PSTPIP2, TAT, TMEM178A, EPN2, RP9, ZNF784, C1orf116, ICAM2, PRXL2B, CNOT6, HCST, DCTN2, GALM, CARMIL3, DVL2,
SNTA1, LPP, ACRBP, IGHV1-2, NUP133, HJURP, GOLGA4, IGLJ1, TRAPPC11, VWA3B, CDK5RAP3, CDNF, SEMA3B, CAMK2N1, TOR4A, ZNF468, ZNF236, SLC6A13, OR6F1, WDR12, TSPAN7, SMIM10L1, ASH2L, SAA1, PHACTR4,
MORC2, ZNF30, RRM1, KIF21B, SATB1, ABCA7, BMP1, ARHGAP23, CEACAM19, ITGB4, NDNF, KAT14, FOXO4, DDX18, NDUFB3, KCNJ12, FBRS, IL2, ACTL6A, ADCY2, CD164, S100B, HOGA1, YWHAH, STAM2,
TMEM108, DHX58, POLR2A, USF2, CNOT7, BMP2K, VEGFD, GET3, IFNA21, DHX34, RNF32, DDHD1, CEACAM3, FSHB, MPHOSPH8, MRPS27, ATP11B, FBXO22, RASA1, TMEM208, C6orf58, PLCB4, TLNRD1, SLC44A3, LMAN2,
CARD19, RMDN1, OR9G1, GPBAR1, MYL4, MAJIN, HSPE1, SFXN5, SLC34A2, DNAJC25, RBM47, TRMT112, PRRC2C, HSD17B4, CUEDC1, ZFP69, LIF, GALNT17, PCED1A, ACKR4, DNAJC21, RNFT1, ACOT1, KRTAP7-1, SPEF2,
IER3IP1, MTHFD1L, SNUPN, PSMD7, MMP1, HHIP, AQP6, RAD23A, PCK1, SNX19, CDC42SE2, ARAP1, PLEKHB1, TSEN34, SUPT16H, HNRNPH2, RAB3D, KLC4, NICOL1, TPD52L1, H2BC12, COL25A1, LRBA, CYBRD1, SLC10A6,
TMEM121, NSG1, NAALADL1, MYT1L, CDH11, OR2A14, MFN1, IGLJ6, OR2AK2, CD200R1L, BTLA, TDP1, SLC35G1, USP42, ZNF292, THRA, MTMR4, ENTPD5, EIF4E2, UGT2A3, RAET1E, SLC22A9, PHLDB1, EGR2, TRAV34,
HNRNPDL, PRAME, AIF1, VTA1, GLRA1, NMRAL1, CASK, FAM186A, APOL4, CKAP2, CORO2A, CXADR, CPA6, CNTLN, GALNT11, COQ6, ACKR3, SRP19, NEURL1, H1-2, FNDC3B, EEF2K, ADAP2, TMEM244, UBE2F,
THUMPD3, GPR162, INTS8, CLEC10A, EXOC3L4, KLRG1, BDKRB1, DNAJC17, ENDOU, AP2B1, CDK9, GIPC2, OR6P1, E2F2, NENF, GNB4, OR8G1, CEBPZOS, STPG1, LDHA, PRKAA1, ZC3H4, HDC, DIP2B, NR2C1,
FGF22, MRPS25, MRPL11, VAMP1, ARSB, RPP40, EDIL3, GREB1, LRRC28, CTXN2, CEP170, HHAT, TIMM17A, PSMG4, CCNE2, TGFBR2, UBE2Q2, USP17L18, SMOC1, MS4A3, NEXN, GABRA4, PDRG1, NKX6-3, PCNA,
TUT1, TRAV12-1, BIRC2, PPP1R3C, EXOSC9, TCP10L, SMIM30, TRBV11-1, EHD2, IL27, HAUS8, CTSK, CYB561D1, MAP2K5, EIF1AD, TBATA, PEX13, CCDC12, SH2D7, ERAP1, B4GALT2, RASL10B, DERPC, MARCHF5, IQCN,
CD52, MINK1, MTMR11, SIKE1, TPM3, TRAJ52, KIF3A, NPL, GID8, IQCK, MED7, CACNB1, LAMP1, LRRC4, MARF1, PSD2, SLC30A9, ACSL6, TMPRSS11A, TRPM6, PRRT1, SLC5A8, TTC38, OR3A1, PRDM8,
FOXO3, ANGPTL8, IL38, TIMMDC1, AUNIP, SLC26A9, ACAP2, ZNF707, LDHD, ARMC1, RAB42, PTPN3, PCDHB2, OR3A3, ICAM5, FILIP1, SLC25A37, GIMAP8, PCBP3, TAF4, ARPC1A, PRDX5, LRRC17, EIF1AX, ARFGEF2,
EFNA5, SLC25A3, F2, FGA, KLK3, UNC5B, CSF3, NIPBL, SLC13A3, KIF5B, CSRNP3, RSF1, LHX4, PEBP1, TBP, FAM237A, TMEM183A, B3GLCT, UBE2N, SLC41A1, TMEM273, SYNC, DHFR, FAM107B, FAM53C,
NRAS, MCM7, NR2F2, FETUB, FOXH1, AAAS, ALG6, SIRAL1, FAM167B, ROCK1, PAN2, PLPPR3, LRPPRC, DACH1, GPR132, FANCE, ACADS, PRODH2, TMEM140, DCAF6, VKORC1, CAPRIN2, ADCY9, TNNT2, PSME3IP1,
LDAF1, SERPINI2, ITM2B, PLCG2, IGHV7-81, CHMP6, CD6, UBE2S, PIK3CA, GCGR, LAMTOR3, FGG, TICAM2, TRDV2, SPATA6, TTF1, ZSCAN26, LRRFIP2, MAP1LC3A, NR6A1, TXNDC16, PKLR, ENO2, SYNE3, BCAP29,
CFTR, WSCD1, TSPAN8, FUT8, HYDIN, RGN, DCTD, TBC1D20, PPP2R1B, OPA3, CYREN, RTKN2, PLEKHO1, MYBPH, RYR1, PRICKLE3, TESC, ROBO2, EPB41L2, CRYGS, OSBPL1A, MCUR1, SLC23A3, PAK1IP1, GMPPB,
MRPL16, NUDT8, RPRD1B, IGLV10-54, ITSN1, RPRD1A, MRPS2, TRBV10-2, EEIG2, THNSL2, TRIM7, C2orf69, RABGGTB, EHHADH, FBXW4, GJB2, SAV1, PHKG1, KIRREL1, ZNF182, CLMB, ANP32A, FAM240A, SIT1, CA5A,
GZMM, CSMD2, SPTBN1, MSX1, GIMAP7, GOLGA2, F5, PNLIPRP2, CCDC77, SLC22A24, ARHGDIB, MFHAS1, ATXN3, HLF, PRRC1, DECR2, EBLN1, TMEM179B, ERP29, PEF1, HSD17B12, CDYL2, CXCR3, EEF1A2, TANC1,
PGM5, PRIMA1, SNAPC3, PUDP, PLEKHH2, OR52R1, CMAS, SHISA9, RBM5, SHMT1, FBXL6, SH3BP2, TLE1, ZNF165, IFT122, SLC35H1, SEC14L1, ELF4, ING4, ODF1, TPRA1, HECW1, SRSF3, CIROZ, PPFIBP2,
TMED3, ZNF18, SH3GL3, TTC7A, BCAT1, SACS, MFSD6, UBTD1, ZNF311, S100P, CGB2, ERBB2, GAST, ZNF669, AGXT2, TRNP1, ST6GALNAC4, LST1, SLC25A10, CDH4, KRTAP19-2, GPATCH1, LAMB3, ZRANB2, TMEM167B,
ALDH3B2, SP100, SEC62, CLEC16A, ZNF614, PAK1, NRG3, CDK11B, SUMO4, NAALADL2, CUL4A, ARL5A, SOST, DCUN1D5, ASB15, TFG, NEDD9, SPATA45, GHR, ZNF37A, JMJD8, TRBV25-1, GNG3, GLYATL3, ZSWIM2,
EEIG1, DDO, TMEM127, CEMIP, ABHD2, KCNC2, MTERF1, PTOV1, RAB1B, CACYBP, CR1, ADH1B, FAM76B, ACER2, ZNF638, IGLV3-32, EAF2, OAZ2, CCNYL1, BTBD2, OST4, SF3B1, TVP23C, MSH3, ASAP3,
GRXCR1, CBX1, TXNDC9, NUMB, ZNF337, ATG2B, SREK1IP1, IRF9, ACOT11, TIMCC, CCNQ, ENO3, RAP2B, ZNF721, ZC3HAV1L, HSD11B1, SLC29A2, USP1, EWSR1, PAX1, BGLAP, ZBTB35, GORASP2, OSBPL6, CA5B,
PAFAH1B2, MAST2, PTEN, CACNA1A, HOXA7, SPATA9, CAB39L, PGAP6, RNF207, SPRYD7, VPS11, ACTR2, RASD2, PRAC1, ST3GAL2, SLC35D1, ZNF302, ADRM1, IKBIP, HEYL, ZNF782, CCL4, SLC12A4, ACOT13, PXDC1,
MYOM1, PARP12, MBP, PPM1G, ZNF211, OR56A4, AJM1, CPED1, SPATS2, ZNF124, TIMP2, ADAMTS5, CD40LG, RPSA, SMARCA4, KCNH1, PNMT, ENOSF1, AGO2, ACIN1, GALE, ATP2B4, C1orf141, TFPI, UBE2A,
PREPL, TOR1A, GPATCH3, DNAH10OS, PHF12, RHBDF1, IGDCC4, GYS2, FOLH1, PLAUR, GPAA1, ADGRA3, TMEM41B, ZNF670, RHOH, IQGAP2, MPG, FRMD7, RGS14, PTP4A1, UTS2B, CHRNA1, DENND2C, PSEN1, CDCP2,
HPDL, CLEC2A, NIP7, THAP7, WNT7A, XBP1, NSG2, MAB21L3, PRR12, GPR55, PI4K2B, TMEM31, POLR2C, DYNLT5, PBRM1, CDK8, SPACA9, AACS, MYBPHL, REG3A, TMEM216, CTDP1, ZNF235, FOXRED2, NARS1,
CCDC102B, FTH1, FMO3, REPS1, BARX2, AKTIP, MUL1, BTBD9, PCIF1, NELFE, GABRA1, EHBP1L1, TSPO2, CTSC, BLZF1, MCC, CCDC138, NUP62, SMNDC1, MMP19, FDXACB1, ABHD12, LRRC8E, ETNK2, ARVCF,
RTEL1-TNFRSF6B, TRBJ2-4, AR, ABCA1, PKN3, ATP6V1B1, ISL2, SH3BGRL2, ST8SIA5, PFN1, REP15, HSPA9, MIMS1, CD1D, QRFPR, TRNAU1AP, TMEM201, ZNF343, ZNF781, FAM89B, PSMB9, MRPS18A, UBE2J1, TECR, SAMD14,
AGRN, GAR1, EDEM3, CNTNAP2, RPS6, OTX1, DCANP1, ZDHHC8, HOXC4, SLC17A5, SZT2, PRCC, PRG4, NSMCE2, SCO2, OVCH2, ACADVL, GPSM2, CLK1, GPR31, OR10Q1, PGAM5, LCE2D, TBC1D17, CBX4,
SUPT20H, RTBDN, UTP15, ADORA2B, TMTC3, ZSCAN21, PMEPA1, ZNF41, DMAP1, MMP2, VBP1, UQCRH, SF3B4, KIF24, ROPN1B, MYCN, DVL1, CTF1, PTPN11, PRH1, CREB5, EMC2, DNAAF4, SYT5, DHRS7C,
COL15A1, ZNHIT1, ABHD8, TAFA2, IGHV3-48, CHPF2, ADGRF2P, KLF5, ZNF92, MTO1, PRUNE2, TBL1Y, KIF20B, SRP9, CLVS1, GALP, LCA5L, THRB, SLX4, TFAP4, PTGDS, LUC7L2, CRB3, POLR1D, PGAM2,
CAPG, ZNF185, ZNF233, ELN, MTFR2, MOSPD3, ADRB2, TBX6, PTPRN, ATP6V0E2, BICRAL, PPP4R4, PEX19, IRF2, FSTL1, ADGRV1, GAB1, BPIFB1, CDC42EP2, TYW2, MYB, C22orf42, ZFYVE28, PGF, DDX42,
NLRP12, CCDC171, SH3YL1, GAS1, SCAI, RFC2, REEP5, POMT2, ARGLU1, HDHD3, PPP1R3F, MED8, RDH12, SEC11C, PIAS3, RBL1, MYOC, HDAC5, TCAF1, IGF2BP1, SGF29, TRHDE, FUT9, POFUT1, ZW10,
TRBV10-1, GLT6D1, H1-7, KIF20A, VEGFB, CELA3B, ODAM, FAM241B, SETD1A, C21orf91, TRDMT1, SLC71A2, TARBP1, FBP1, PCYT1B, EFNA3, SSU72L6, TMEM185A, ZNF219, ZMYM2, HECW2, DENND2A, STIMATE-MUSTN1, C4orf51, SLC13A4,
CACNG4, TBX10, CRYBG3, KDM3A, IARS2, FAHD2A, SORBS2, SCN5A, PRKAB2, ATP10D, DCBLD1, PIGM, OR5P2, SGPP2, RASA4, MUC21, VDAC1, PIGX, TAF1A, ARHGEF26, FASLG, CTNNB1, ERV3-1, HIGD1C, TECRL,
RXFP4, TSSK3, SLC61A1, RAB22A, COMMD9, BAIAP2, TSC22D3, ASXL3, PKMYT1, NFKBIA, SETDB1, DDI2, OR6C70, SIPA1L1, SCAMP3, KLHDC3, DHRS4, RPL3L, SLA, SIL1, FOXL1, SMIM12, CHD4, DUS2, GPR85,
OSR1, AKT1S1, ZNF625-ZNF20, CAMSAP2, TRAV13-1, TMA16, IFI44L, TMPRSS9, SAT2, SNCAIP, CSNK2A2, SPDL1, MIPEP, INS, SPRYD3, PATE2, NRN1, RPS15A, CRIP3, TBL3, BLVRA, TCP1, KCTD21, TFEB, ACTBL2,
BHMT2, TET2, IL32, TMEM238L, RPL36A, DEUP1, SCD5, DIMT1, NPHP3, ZNF16, RPIA, CRTC3, DLEC1, BIN2, TCF7L2, PITX1, CATSPERD, NOP14, EOLA1, ITPR3, TMEM53, WDR62, TYW1B, ZNF395, IL10RB,
ADAMTS18, FBXW10, KHK, CLXN, COL21A1, ST8SIA1, DNAH5, CEP120, IRX1, HDGFL1, GNLY, BMP5, GDPD3, ATRNL1, TTC16, MYLK, CCDC196, TOP6BL, LYLDT1, GNAQ, SPTLC3, FAT1, OOSP4A, ZNF559, THBD,
KDM5A, CLTCL1, MRPL15, TP53AIP1, ANKRD9, FAM168B, FXYD7, SLC4A11, CNN2, SOD2, HTR6, PRDX3, RIBC2, C3, AKR1C4, CHRNA2, RPL19, MEF2C, CLCN7, GNL1, LRRC18, RALGPS1, ALAS1, FAM114A2, SIRT7,
COL1A2, GPM6B, MAD2L1BP, TECPR2, MRFAP1, FHL2, NDFIP1, CMTM7, FHIP1A, PDPN, SLC25A36, TUBE1, DUXA, COX15, GFOD1, ZSWIM9, RPP25L, SRRM5, OGFR, DNAJC25-GNG10, IGLJ2, MAFA, OR51F2, SPRTN, FXYD3,
ADGRF5, GRIN3B, TMEM14C, KCNAB2, TPPP2, TP53INP2, SFN, NFXL1, SLCO5A1, OR51F1, C8orf88, ERMP1, AK9, SMCO4, LOXL3, CRYL1, AP3S1, FAM222B, AUTS2, CALCRL, GBP4, EYA3, ANXA10, CCL4L1, CLN3,
SAMD13, CAPN13, ASB1, HAO1, TNK1, SOX18, PHKA2, SCAMP5, DLL4, HR, FNDC5, KRABD3, HBS1L, GYPE, GOLGA3, STEAP4, TMEM42, ARHGEF16, DIS3L, GTF2IRD2B, FBXO39, GALNT4, ST6GALNAC6, ANKRD42, NME4,
SOX6, TPH1, FAM20B, DNAJB4, RAB4B, PLAAT3, DTX4, NUAK1, WNT10B, TEFM, ZNF654, ORC1, SUMF1, FAM222A, TRAM1L1, CPA1, FASTK, TRAP1, PANK1, HAUS4, TTC19, CERS2, LYRM9, SLC14A2, LDHC,
ONECUT2, KRABD2, ELL2, FZD5, DDX54, LRIT2, IFT27, SMAD9, HELB, TOLLIP, COQ5, PPHLN1, SIGLEC9, RBM44, SLC33A1, DUSP22, PAQR4, FPGS, FEM1B, ARHGAP45, ZFP42, TECTB, CSTA, MMADHC, TRABD2B,
KRT17, DAZAP1, SH2D5, VSX2, DOK6, TSPAN3, TMEM164, TP53RK, CRISP2, MORF4L2, ATP6V1D, MTDH, TMEM132B, CFAP46, CYFIP2, NXPH4, HMMR, SLK, CLEC9A, FZD7, STAT6, IFT88, ADGRA2, SPTY2D1, CZIB,
MAP3K8, S100A3, FCER1A, NUDT6, CELA2B, PNPLA2, SUGT1, GNPTG, DHX37, PLEKHG4, KIF2C, ZNF407, SBF1, POP5, FBXL18, RECQL, ZER1, MCAM, C20orf203, SKIDA1, INSL4, RERE, C5orf63, UIMC1, PWWP2B,
CCDC28B, AFG2B, PRC1, CARF, PER2, ZSWIM7, KALRN, POGLUT3, CRISP1, SERPINB2, ZNF75D, GORAB, MIGA2, GPR45, EFCAB5, MYRFL, PSMF1, TCTN1, PLEKHM2, CXorf38, CFAP90, ZNF792, PHOSPHO2, MEAF6, IRF1,
TBR1, ENPP5, C16orf96, POM121C, PMP22, MTRNR2L12, HOXC5, NFRKB, ABHD15, SAP130, CTRL, C6orf136, ZNF699, C1orf167, LPIN3, FAM228A, GZMB, GON7, MYNN, RNF103, MRRF, CDC40, CXCR4, NLRP2, TNFRSF13C,
RNF135, TMEM117, CENPL, NUDT12, RBM22, XPO5, MX1, SLC11A1, EXOSC7, GTPBP1, EBF2, SLC44A4, GDPD1, IGHV3-64, CFAP61, NFKBID, NBEAL1, CPT1A, WIZ, CTRB1, CINP, HEATR6, YIPF5, RFK, UQCRQ,
ADAT3, F11R, GCFC2, SETX, EDAR, DENND6B, SCAF11, POLR2J2, RNLS, KIAA2012, GDPD5, ZNF736, VGLL4, QNG1, NDEL1, PIK3R2, COG5, SCARA3, SHKBP1, PEX11G, FSCN1, LYPD6, ULK3, PSMG3, FAM117B,
PTPRQ, TMEM144, MAPK6, RIDA, SMARCA1, TNFRSF19, PIP4K2B, PNPLA4, FAF2, ZNF25, ZNF195, HOXD12, CAMK1D, NF2, USP34, NMRK2, MTMR12, G3BP1, TNFRSF18, FREM1, MRC2, ENDOV, NASP, FFAR3, UBASH3A,
FBXO44, SNAPC4, ANKEF1, KLF6, TRAJ21, FAM209A, GPR65, USO1, GNG10, BDP1, NLRP7, FAM50B, ACTB, ATP5MK, IGHJ5, RAB12, GSK3B, TMEM256-PLSCR3, MDGA2, F2RL3, FARSA, UCMA, VNN3P, STAC, CEP44,
SPRR2E, STK38L, CCDC174, GHRL, TIMM9, OR2T3, TIPIN, CLDN17, PDE6A, VEGFC, DDX25, PURB, CLDN16, ACTL7A, RRP7A, DDX10, OR51M1, ACTN2, MGST2, RPLP1, AP5S1, NPM3, HMGN4, SLITRK5, EPM2A,
IRAG1, VSTM2A, CPT1B, ACVR2B, DHX8, AHCTF1, NXPH3, TEP1, TIMM8A, CWF19L1, CIAO2B, NAAA, PVR, P3R3URF, LZIC, SZRD1, CDH7, EP400P1, CELF4, EXTL2, NCOA5, COL11A1, TNFSF11, RBM12, NUPR1,
BPNT1, SLC38A1, PPP1R7, PIP4P1, ZCCHC24, OR51B5, ZNF708, MSH4, RNF41, HPR, ALDH16A1, NMT2, ZBTB38, CUL1, MTNR1A, TDRD3, TCEAL8, NHLRC1, EEF1E1, PI4KA, SNX14, KRTAP10-5, C14orf119, SDC2, C6orf120,
ATCAY, SAXO6, TSPAN5

Transcription factor: CEBPB (CCAAT enhancer binding protein beta)
